Escherichia coli MS 21-1: curated Gene Ontology annotations
Source: UniProt-GOA
Evidence codes: IDA direct assay

magnesium ion binding (molecular function, GO:0000287)
- rspA (D-galactonate dehydratase family member RspA): enables, IDA PMID:24697546

mannonate dehydratase activity (molecular function, GO:0008927)
- rspA: enables, IDA PMID:24697546

carbohydrate catabolic process (biological process, GO:0016052)
- rspA: involved in, IDA PMID:24697546
